Organism: Bos taurus
Source: Gene Ontology annotations
Aspect: biological process
Evidence codes: IEA electronic annotation

Genes annotated directly (1):
- ALKBH4 (alkB homolog 4, lysine demethylase): involved in, IEA

GO term: cleavage furrow ingression
Advancement of the cleavage furrow from the outside of the cell inward towards the center of the cell. The cleavage furrow acts as a 'purse string' which draws tight to separate daughter cells during cytokinesis and partition the cytoplasm between the two daughter cells. The furrow ingresses until a cytoplasmic bridge is formed.
Identifier: GO:0036090
Synonyms: cleavage furrow contraction
Parent terms: is a cytokinetic process; is a plasma membrane invagination; part of cytoskeleton-dependent cytokinesis
